# Dronabinol

Organism: Homo sapiens
Source: Harmonizome dataset DrugBank Drug Targets
Set type: drug
Association: protein-drug associations by manual literature curation
Measurement: association by literature curation

Genes (9):
- CNR1 (cannabinoid receptor 1)
- CYP2C9 (cytochrome P450 family 2 subfamily C member 9)
- PTGS1 (prostaglandin-endoperoxide synthase 1)
- CNR2 (cannabinoid receptor 2)
- CYP2C19 (cytochrome P450 family 2 subfamily C member 19)
- ABCG2 (ATP binding cassette subfamily G member 2 (JR blood group))
- CYP1A1 (cytochrome P450 family 1 subfamily A member 1)
- ABCB1 (ATP binding cassette subfamily B member 1)
- CYP2A6 (cytochrome P450 family 2 subfamily A member 6)

Link: http://www.drugbank.ca/drugs/DB00470
